# craniofacial suture morphogenesis

Organism: Gallus gallus
Source: Gene Ontology annotations
Aspect: biological process
Evidence codes: IEA electronic annotation

The process in which any suture between cranial and/or facial bones is generated and organized.

Genes annotated directly (2):
- FREM1 (FRAS1 related extracellular matrix 1): involved in, IEA
- RAB23 (RAB23, member RAS oncogene family): involved in, IEA

Further genes annotated to more specific terms (1):
- TWIST1 (twist family bHLH transcription factor 1)

Identifier: GO:0097094
Parent terms: is a anatomical structure morphogenesis; part of bone morphogenesis; part of cranial skeletal system development
Child terms with annotated genes: cranial suture morphogenesis (1)
